Compound: Gefitinib
Species: Homo sapiens
Database: DSigDB
Evidence: kinase inhibitor profiling, RBC panel

Targets (1):
- EGFR (epidermal growth factor receptor): 2.97% of control activity at 0.5uM
